# apolipoprotein B mRNA editing enzyme complex

Organism: Mus musculus
Source: Gene Ontology annotations
Aspect: cellular component
Evidence codes: IEA electronic annotation; ISO sequence orthology; ISS sequence or structural similarity; TAS traceable author statement

Protein complex that mediates editing of the mRNA encoding apolipoprotein B; catalyzes the deamination of C to U (residue 6666 in the human mRNA). Contains a catalytic subunit, APOBEC-1, and other proteins (e.g. human ASP; rat ASP and KSRP).

Genes annotated directly (3):
- A1cf (APOBEC1 complementation factor): part of, TAS PMID:16055734; ISS; IEA; ISO
- Apobec1 (apolipoprotein B mRNA editing enzyme, catalytic polypeptide 1): part of, IEA; ISO
- Rbm47 (RNA binding motif protein 47): part of, IEA; ISO

Identifier: GO:0030895
Synonyms: apoB mRNA editing enzyme complex; APOBEC
Parent terms: is a mRNA editing complex; is a nuclear protein-containing complex
